Organism: Rattus norvegicus
Source: Gene Ontology annotations
Aspect: molecular function
Evidence codes: IEA electronic annotation; ISO sequence orthology

Genes annotated directly (2):
- Fads1 (fatty acid desaturase 1): enables, ISO
- Fads2 (fatty acid desaturase 2): enables, IEA; ISO

GO term: acyl-CoA 6-desaturase activity
Catalysis of the introduction of a cis double bond at carbon 6 of acyl-CoAs, introducing a new double bond between a pre-existing double bond and the carboxyl-end of the fatty acid. Specific reactions include: (9Z,12Z)-octadecadienoyl-CoA + 2 Fe(II)-[cytochrome b5] + 2 H+ + O2 = (6Z,9Z,12Z)-octadecatrienoyl-CoA + 2 Fe(III)-[cytochrome b5] + 2 H2O; and (9Z,12Z,15Z)-octadecatrienoyl-CoA + 2 Fe(II)-[cytochrome b5] + O2 + 2 H+ = (6Z,9Z,12Z,15Z)-octadecatetraenoyl-CoA + 2 Fe(III)-[cytochrome b5] + 2 H2O.
Identifier: GO:0016213
Synonyms: linoleoyl CoA desaturase activity; linoleoyl-CoA desaturase activity; linoleoyl-coenzyme A desaturase activity
Parent terms: is a acyl-CoA desaturase activity
